GO term: histone H3K36 methyltransferase activity
Species: Mus musculus
Database: Gene Ontology annotations
Description: Catalysis of the reaction: S-adenosyl-L-methionine + histone H3 L-lysine (position 36) = S-adenosyl-L-homocysteine + histone H3 N6-methyl-L-lysine (position 36). This reaction is the addition of a methyl group to the lysine residue at position 36 of the histone H3 protein.
Identifier: GO:0046975
Synonyms: histone H3K36 methylase activity; histone lysine N-methyltransferase activity (H3-K36 specific); histone methylase activity (H3-K36 specific); histone methyltransferase activity (H3-K36 specific); histone-H3K36 methyltransferase activity
Parent terms: is a protein-lysine N-methyltransferase activity; is a histone H3 methyltransferase activity
Child terms with annotated genes: histone H3K36 dimethyltransferase activity (4); histone H3K36 trimethyltransferase activity (6)
Aspect: molecular function
Evidence codes: IBA biological aspect of ancestor; IDA direct assay; IEA electronic annotation; IMP mutant phenotype; ISO sequence orthology; ISS sequence or structural similarity

Genes annotated directly (10):
- Ash1l (ASH1 like histone lysine methyltransferase): enables, IEA; ISO
- Nsd1 (nuclear receptor-binding SET-domain protein 1): enables, IDA PMID:12805229; IBA; IEA; ISO; 1 more
- Nsd2 (nuclear receptor binding SET domain protein 2): enables, ISS; IBA; IEA; ISO
- Nsd3 (nuclear receptor binding SET domain protein 3): enables, IBA; ISO
- Prdm9 (PR domain containing 9): enables, IMP PMID:27362481; ISS; IBA; ISO
- Setd2 (SET domain containing 2): enables, IMP PMID:18157086; IMP PMID:20133625; IMP PMID:24036311; IMP PMID:25242323; 4 more
- Setd3 (SET domain containing 3): enables, IDA PMID:21832073
- Setd5 (SET domain containing 5): enables, IMP PMID:31515109
- Setmar (SET domain without mariner transposase fusion): enables, ISO
- Smyd2 (SET and MYND domain containing 2): enables, IDA PMID:16805913; IDA PMID:22862948; IBA

Further genes annotated to more specific terms (2):
- Smyd3 (SET and MYND domain containing 3)
- Smyd5 (SET and MYND domain containing 5)
